positive regulation of amyloid fibril formation
Gallus gallus, Gene Ontology annotations

Any process that activates or increases the frequency, rate or extent of amyloid fibril formation.

Identifier: GO:1905908
Synonyms: up regulation of amyloid fibril formation; up-regulation of amyloid fibril formation; upregulation of amyloid fibril formation
Parent terms: is a positive regulation of protein metabolic process; is a positive regulation of supramolecular fiber organization; is a regulation of amyloid fibril formation
Regulates: positively regulates amyloid fibril formation
Aspect: biological process
Evidence codes: IEA electronic annotation

Genes annotated directly (3):
- APP (amyloid beta precursor protein): involved in, IEA
- PSEN1 (presenilin 1): involved in, IEA
- USP8 (ubiquitin specific peptidase 8): involved in, IEA
